Curated Gene Ontology annotations of one organism
Evidence codes: ISS sequence or structural similarity

Golgi apparatus (cellular component, GO:0005794)
- TLR2 (Toll-like receptor 2): located in, ISS

cytoplasm (cellular component, GO:0005737)
- CRYAA (Alpha-crystallin A chain): located in, ISS

extracellular region (cellular component, GO:0005576)
- GH1 (Somatotropin): located in, ISS

membrane (cellular component, GO:0016020)
- TLR2: located in, ISS

membrane raft (cellular component, GO:0045121)
- TLR2: located in, ISS

mitochondrial inner membrane (cellular component, GO:0005743)
- MT-CYB (Cytochrome b): located in, ISS

nucleus (cellular component, GO:0005634)
- CRYAA: located in, ISS

cellular response to diacyl bacterial lipopeptide (biological process, GO:0071726)
- TLR2: involved in, ISS

cellular response to triacyl bacterial lipopeptide (biological process, GO:0071727)
- TLR2: involved in, ISS

insulin secretion (biological process, GO:0030073)
- GH1: involved in, ISS

Organism: Giraffa camelopardalis
